GO term: nitrite reductase [NAD(P)H] activity
Species: Arabidopsis thaliana
Database: Gene Ontology annotations
Description: Catalysis of the reaction: NH4+ + 3 NAD(P)+ + 2 H2O = nitrite + 3 NAD(P)H + 5 H+.
Identifier: GO:0008942
Parent terms: is a oxidoreductase activity, acting on other nitrogenous compounds as donors, with NAD or NADP as acceptor; is a nitrite reductase activity
Aspect: molecular function
Evidence codes: IEA electronic annotation

Genes annotated directly (1):
- AT1G71500 (Rieske (2Fe-2S) domain-containing protein): enables, IEA
